Organism: Mus musculus
Source: Alliance of Genome Resources curated wild-type expression
Aspect: anatomical structure

Genes expressed here (13):
- Edn1 (endothelin 1): (TS14, RNA in situ) PMID:8824799
- Acvr1 (activin A receptor, type 1): (TS12, immunohistochemistry) PMID:15531373
- Tshz1 (teashirt zinc finger family member 1): (TS17, RNA in situ) PMID:11668608; (TS16, RNA in situ) PMID:11668608
- Cyp26c1 (cytochrome P450, family 26, subfamily c, polypeptide 1): (TS15, RNA in situ) PMID:17047027
- Larp1 (La ribonucleoprotein 1, translational regulator): (TS17, RNA in situ) PMID:10878606
- Efna1 (ephrin A1): (TS12, RNA in situ) PMID:9831653
- Chrd (chordin): (TS13, RNA in situ) PMID:11784076
- Olfm1 (olfactomedin 1): (TS12, RNA in situ) PMID:12385760; (TS13, RNA in situ) PMID:12385760
- Fgf8 (fibroblast growth factor 8): (TS15, RNA in situ) PMID:21930923
- Tbx1 (T-box 1): (TS15, RNA in situ) PMID:17047027; (TS12, knock-in reporter) PMID:16284121; 1 more
- Shh (sonic hedgehog signaling molecule): (TS15, RNA in situ) PMID:35831953; (TS18, RNA in situ) PMID:35831953; 3 more
- Pdgfa (platelet derived growth factor, alpha): (TS15, knock-in reporter) PMID:25166724
- Gbx2 (gastrulation brain homeobox 2): (TS13, RNA in situ) PMID:8601031

Further genes annotated to more specific terms (10):
Bmp4, Cldn6, Dmrt2, Dusp9, Esrp1, Gja1, Pitx1, Pitx2, Rtl3, Set

Structure: 1st branchial arch endoderm
Identifier: EMAPA:16127
Parent terms: is a branchial arch endoderm; part of 1st branchial arch
Child terms with annotated genes: 1st branchial arch mandibular component endoderm (13); 1st branchial arch maxillary component endoderm (3)
